Organism: Homo sapiens
Source: Probes & Drugs

Targets (6):
- POLB (DNA polymerase beta): biochemical pActivity 4.75
- HSD17B10 (hydroxysteroid 17-beta dehydrogenase 10): biochemical pActivity 5.15
- HPGD (15-hydroxyprostaglandin dehydrogenase): biochemical pActivity 5.05
- ALDH1A1 (aldehyde dehydrogenase 1 family member A1): biochemical pActivity 5.1
- ALOX15 (arachidonate 15-lipoxygenase): biochemical pActivity 4.7
- FFP: biochemical pActivity 4.9

Compound: PD232811
